Replication Stress Triggers Genomic Instability
Homo sapiens, Enrichr library Elsevier Pathway Collection

Set type: genes taking part in a curated pathway
Resource: http://www.transgene.ru/disease-pathways/

Genes (32):
CDK9, CDK2, ATM, ATRX, FRA16D, ATMIN, ASF1A, FRAXB, TOPBP1, RPA1, HUS1, CHAF1A, RBBP7, CDAN1, ATRIP, NASP, PCNA, KDM4A, BLM, CDC6, CDT1, RBBP8, RAD17, FHIT, TONSL,
RAD1, H2AX, POLE, ATR, CCNT1, MMS22L, RAD9A
